Organism: Caenorhabditis elegans
Source: Gene Ontology annotations
Aspect: biological process
Evidence codes: IMP mutant phenotype

Genes annotated directly (1):
- pph-4.1 (Serine/threonine-protein phosphatase 4 catalytic subunit 1): involved in, IMP PMID:25340746

GO term: regulation of meiotic DNA double-strand break formation involved in reciprocal meiotic recombination
Any process that modulates the frequency, rate or extent of meiotic DNA double-strand break formation involved in reciprocal meiotic recombination.
Identifier: GO:1905261
Parent terms: is a regulation of meiotic DNA double-strand break formation; part of reciprocal meiotic recombination
Regulates: regulates meiotic DNA double-strand break formation involved in reciprocal meiotic recombination
